# ITGAV

Organism: Homo sapiens
Source: miEAA, NPInter mature

microRNAs (131):
hsa-miR-100-3p hsa-miR-10b-3p hsa-miR-1193 hsa-miR-1206 hsa-miR-1246 hsa-miR-1248 hsa-miR-125a-3p hsa-miR-126-3p hsa-miR-1264 hsa-miR-1269a hsa-miR-1272 hsa-miR-1276 hsa-miR-1288-3p hsa-miR-1290 hsa-miR-1305 hsa-miR-130b-3p hsa-miR-135a-5p hsa-miR-135b-3p hsa-miR-142-3p hsa-miR-144-3p hsa-miR-145-3p hsa-miR-148b-3p hsa-miR-150-3p hsa-miR-16-1-3p hsa-miR-186-3p
hsa-miR-188-3p hsa-miR-192-3p hsa-miR-196a-3p hsa-miR-196b-3p hsa-miR-205-3p hsa-miR-2054 hsa-miR-20a-3p hsa-miR-20b-3p hsa-miR-2115-3p hsa-miR-2116-3p hsa-miR-25-3p hsa-miR-297 hsa-miR-299-3p hsa-miR-300 hsa-miR-3065-3p hsa-miR-3074-3p hsa-miR-3121-3p hsa-miR-3133 hsa-miR-3143 hsa-miR-3144-3p hsa-miR-3145-3p hsa-miR-3159 hsa-miR-3163 hsa-miR-3165 hsa-miR-3173-3p
hsa-miR-3188 hsa-miR-32-3p hsa-miR-323a-3p hsa-miR-335-3p hsa-miR-340-3p hsa-miR-34b-3p hsa-miR-361-3p hsa-miR-363-3p hsa-miR-367-3p hsa-miR-369-3p hsa-miR-373-3p hsa-miR-374a-3p hsa-miR-374b-3p hsa-miR-377-3p hsa-miR-380-3p hsa-miR-381-3p hsa-miR-409-3p hsa-miR-4255 hsa-miR-4269 hsa-miR-4275 hsa-miR-4287 hsa-miR-4291 hsa-miR-432-3p hsa-miR-4325 hsa-miR-433-3p
hsa-miR-450b-3p hsa-miR-518d-3p hsa-miR-518e-3p hsa-miR-518f-3p hsa-miR-519a-3p hsa-miR-519b-3p hsa-miR-519c-3p hsa-miR-520c-3p hsa-miR-520d-3p hsa-miR-520g-3p hsa-miR-520h hsa-miR-522-3p hsa-miR-523-3p hsa-miR-526a-5p hsa-miR-526b-3p hsa-miR-544a hsa-miR-548b-3p hsa-miR-548c-3p hsa-miR-548d-3p hsa-miR-548h-5p hsa-miR-548i hsa-miR-548l hsa-miR-548u hsa-miR-548x-3p hsa-miR-549a-3p
hsa-miR-552-3p hsa-miR-5590-3p hsa-miR-561-3p hsa-miR-569 hsa-miR-575 hsa-miR-584-5p hsa-miR-586 hsa-miR-590-3p hsa-miR-603 hsa-miR-606 hsa-miR-607 hsa-miR-623 hsa-miR-624-3p hsa-miR-630 hsa-miR-643 hsa-miR-647 hsa-miR-651-5p hsa-miR-655-3p hsa-miR-660-5p hsa-miR-664a-3p hsa-miR-7-1-3p hsa-miR-7-2-3p hsa-miR-875-3p hsa-miR-885-3p hsa-miR-891b
hsa-miR-9-3p hsa-miR-92a-1-5p hsa-miR-92b-3p hsa-miR-93-3p hsa-miR-944 hsa-miR-96-3p
